# regulation of peroxisome size (GO:0044375)

Organism: Mus musculus
Source: miEAA, GO Annotations indirect mature

microRNAs (1):
mmu-miR-301b-3p
